Cell type: Fibroblasts, Small intestine
Species: Homo sapiens
Database: singleCellBase
Papers: Comparative scRNA-s eq Reveals Liver Metastasis-Specific Targets in a Patient with Small Intestinal Neuroendocrine Cancer
Tissue: Small intestine

Markers, PMID 32054662 (4):
RGS5 COL1A2 PDGFRA PDGFRB
